Organism: Homo sapiens
Source: Enrichr library Azimuth Cell Types 2021
Set type: marker genes of a cell type
Resource: https://azimuth.hubmapconsortium.org/

Genes (13):
- ASPN (asporin)
- BGN (biglycan)
- CALD1 (caldesmon 1)
- COL12A1 (collagen type XII alpha 1 chain)
- COL1A1 (collagen type I alpha 1 chain)
- COL1A2 (collagen type I alpha 2 chain)
- COL3A1 (collagen type III alpha 1 chain)
- COL6A3 (collagen type VI alpha 3 chain)
- CTHRC1 (collagen triple helix repeat containing 1)
- ITGBL1 (integrin subunit beta like 1)
- LTBP1 (latent transforming growth factor beta binding protein 1)
- POSTN (periostin)
- TGFBI (transforming growth factor beta induced)

Gene list: Myofibroblast CL0000186
